Organism: Homo sapiens
Source: Probes & Drugs

Targets (4):
- PTPN1 (protein tyrosine phosphatase non-receptor type 1): biochemical pActivity 6.92; cellular pActivity 6.92
- PTPN2 (protein tyrosine phosphatase non-receptor type 2): biochemical pActivity 6.33
- PTPRA (protein tyrosine phosphatase receptor type A): cellular pActivity 6.33
- PTPRF (protein tyrosine phosphatase receptor type F): biochemical pActivity 4.02

Compound: PD059391
